Organism: Gallus gallus
Source: Gene Ontology annotations
Aspect: biological process
Evidence codes: IEA electronic annotation; ISS sequence or structural similarity

Genes annotated directly (3):
- THY1 (Thy-1 cell surface antigen): involved in, IEA; ISS
- RORB (RAR related orphan receptor B): involved in, IEA
- CRB2 (crumbs 2, cell polarity complex component): involved in, IEA

GO term: retinal cone cell development
Development of a cone cell, one of the sensory cells in the eye that reacts to the presence of light. Cone cells contain the photopigment iodopsin or cyanopsin and are responsible for photopic (daylight) vision.
Identifier: GO:0046549
Parent terms: is a eye photoreceptor cell development; part of retinal cone cell differentiation
